Organism: Rattus norvegicus
Source: Alliance of Genome Resources disease annotations
Evidence codes: IAGP association of genotype and phenotype

Associated genes (1):
- Gulo (gulonolactone (L-) oxidase): implicated, IAGP PMID:11693268

Disease: scurvy
A nutritional deficiency disease that is characterized by vitamin C (ascorbic acid) deficiency and has symptom fatigue, weakness, anemia, petechiae, corkscrew hair, gingivitis, and poor wound healing.
Identifier: DOID:13724
Synonyms: Hypoascorbemia; Scorbutus; scurvies
Parent terms: is a vascular hemostatic disease; is a Ascorbic Acid Deficiency
